# GOBP_REGULATION_OF_CARDIAC_MUSCLE_CELL_PROLIFERATION

Organism: Homo sapiens
Source: MSigDB 2026.2.Hs, GO biological process

regulation of cardiac muscle cell proliferation

Members (37):
- BMP10 (bone morphogenetic protein 10)
- BMPR1A (bone morphogenetic protein receptor type 1A)
- CCNB1 (cyclin B1)
- CDK1 (cyclin dependent kinase 1)
- ERBB4 (erb-b2 receptor tyrosine kinase 4)
- FGF2 (fibroblast growth factor 2)
- FGFR2 (fibroblast growth factor receptor 2)
- GLI1 (GLI family zinc finger 1)
- KCNK2 (potassium two pore domain channel subfamily K member 2)
- MEF2C (myocyte enhancer factor 2C)
- MIR1-1 (microRNA 1-1)
- MIR199A1 (microRNA 199a-1)
- MIR199B (microRNA 199b)
- MIR19B1 (microRNA 19b-1)
- MIR200B (microRNA 200b)
- MIR204 (microRNA 204)
- MIR222 (microRNA 222)
- MIR509-1 (microRNA 509-1)
- MIR548C (microRNA 548c)
- MIR590 (microRNA 590)
- MIR873 (microRNA 873)
- NOG (noggin)
- NOTCH1 (notch receptor 1)
- NRG1 (neuregulin 1)
- PIM1 (Pim-1 proto-oncogene, serine/threonine kinase)
- RBP4 (retinol binding protein 4)
- RBPJ (recombination signal binding protein for immunoglobulin kappa J region)
- RUNX1 (RUNX family transcription factor 1)
- TBX2 (T-box transcription factor 2)
- TBX20 (T-box transcription factor 20)
- TBX5 (T-box transcription factor 5)
- TGFBR1 (transforming growth factor beta receptor 1)
- TGFBR3 (transforming growth factor beta receptor 3)
- TP73 (tumor protein p73)
- VGLL4 (vestigial like family member 4)
- YAP1 (Yes1 associated transcriptional regulator)
- ZFPM2 (zinc finger protein, FOG family member 2)

Exact source: GO:0060043
